CSRNP2 (cysteine and serine rich nuclear protein 2)
Homo sapiens, ChEA3 tissue library, fibroblast

Content: genes co-expressed with the factor in samples of this tissue

Co-expressed genes (300):
PPTC7, PRRC2B, RPL38P3, AC096649.1, RP11-742D12.1, SLC35A2, RP11-585K6.2, RP11-311D14.1, RP11-302F12.1, RPL32P28, POLB, RPS18P1, BAAT, NT5DC2, MBD1, LTAP1, RP11-108K3.5, NIN, DUSP22, CTD-2272G21.2, TMEM54, RP11-466F5.3, RP11-159H10.1, RPL23AP91, SAP25,
RP11-255I10.1, RP5-828K20.1, RPL12P26, RPS20P4, KLF13, AKIRIN1, GRHPR, AL022237.3, PPP1R2B, RP5-1097F14.1, AC004461.4, RP11-328L11.1, TATDN2, PPIAP15, RP11-553E24.1, AC092570.3, RPL22P11, DDX6P2, WAC, RPL32P33, RPS24P18, WRNIP1, CHMP7, ZMYM4, WDR1,
SPTAN1, KDM5C, FXR2, DYNLT4, RAC1P5, RP11-306I1.1, BRSK1, DUSP8, AMBRA1, RP11-200A13.2, RPL36AP21, RP11-346M5.1, RPL6P25, GNB1, ZNF609, SBF1, DTX3, YWHAG, DHX57, AFF4, IST1, RP11-275I14.2, BBC3, TAOK2, HGH1,
ROBO1, TSPYL4, SLC23A2, RP11-289K10.1, KRTAP5-2, HLA-B, DUSP26, SCAMP5, CRY2, CDAN1, GBF1, AREL1, ZSWIM8, FAM171A2, YME1L1, UBQLN1, HIVEP2, RP11-42O15.2, PPP6R2, PITPNM1, HLA-A, SPTBN1, RPS17P2, ADGRB2, AC093142.2,
SUPT5H, GTF3C1, SMCR8, CHST11, SLC22A17, XPR1, RP11-242C24.2, RPL7AP3, PCDHB19P, RP11-445N18.3, RARB, TMEM132A, ITPR1, RNF40, TTBK1, GS1-21A4.2, MAP3K10, ADD1, AGGF1P3, GTPBP1, KRT18P21, KIF5C, MRPS10P1, CYFIP2, MFN2,
AC008753.3, TCF20, COL25A1, KIF1B, CLASP2, DDX24, SNPH, MTOR, TBC1D9, TRAPPC11, IRF2BP1, RPS10P5, GATC, DLX1, HSPD1P5, CLTC, NCAM2, MTCL3, RALGAPB, RP11-83J16.1, HERC1, NBL1, CHD8, TNFSF13, BCL2L1,
CLCN4, BLTP1, DLG4, SNAP25, BIRC6, KIDINS220, SRF, GAPDHP32, GAPDHP23, AC013267.1, CLIC1P1, TNKS2, AKAP8L, RPL21P107, FKBP8, CRADD, GDI1, ZFTA, HECTD4, DCLK1, UBR4, WDFY3, RP4-583P15.14, RP11-558O12.1, PSD,
PUM1, GNAS, PDCD5P2, ATRN, NR1D1, RP11-568J23.1, PYROXD1, TMOD2, AP3D1, MARK3, DYNC1H1, STRN4, ALKBH5, NCDN, CDC42BPB, LRRC14, FOXK1, ATF4, APBB1, CLINT1, RC3H2, HLA-C, NRSN1, TSC2, C1QTNF3-AMACR,
GABBR1, RIMBP2, PEG10, WDR82, FAM168B, FAM53B, PPP1R9B, EGF, DLX2, PIK3R1, FBXO10, ATP6V0A1, ADGRB3, RRM2B, CSRNP3, SNAP91, UBC, ZZEF1, BPNT2, LMTK2, FBXL19, AKAP11, KBTBD11, UBR5, PDE4DIPP4,
SCRN1, AP1G1, ZBTB4, FAM168A, GAK, GAPDHP46, ZNF316, CACTIN, ABTB2, APC, GPRIN3, SLC25A28, CPE, PPM1L, MED13, LRP1B, TMEM63B, NRXN2, FAT1, DHX30, CERS6, BRINP1, EIF4H, PRPF8, ATRNL1,
RP11-344H11.5, CAMK4, RUSC2, TRIL, GOLGA2P7, FAM91A3P, CLPTM1, FBXL21P, BMF, GALNTL5, EVI5L, ABR, GALNT4, PCSK1N, SBF2, TRAPPC10, SCRT1, IGF1, SECISBP2L, BTBD1, CALM3, AC012078.2, USP20, PTMAP3, GPHRA,
EXOC4, SMURF1, SCAF8, THRA, CAPN7, LONP1, GRM5, CNTN1, GPRASP1, ZBTB7B, HLF, MAPK8IP3, MED24, TOM1L2, BAG6, BRD2, CTNNB1, AC243756.1, EFNA3, SUSD4, RELL2, USP33, MPRIP, KIAA0513, EML5
